Organism: Mus musculus
Source: MSigDB 2026.2.Mm, Mammalian Phenotype Ontology

Members (7):
Bace1, Egr3, Ngfr, Nrg1, Ntf3, Runx3, Shc1

Gene set: MP_DECREASED_MUSCLE_SPINDLE_NUMBER
reduced number of the sensory organs in muscle that are involved in the stretch reflex
Exact source: MP:0008486
